# ALG13

Organism: Homo sapiens
Source: miEAA, miRTarBase mature

microRNAs (8):
hsa-let-7e-5p, hsa-miR-1183, hsa-miR-3672, hsa-miR-4786-5p, hsa-miR-526b-5p, hsa-miR-548m, hsa-miR-6864-3p, hsa-miR-769-5p
